Disease: Primary congenital glaucoma
Species: Homo sapiens
Database: DisGeNET, all sources
UMLS: C1533041
Class: Disease or Syndrome

Score 0.3 or more (2):
CYP1B1, LTBP2

Score 0.1 to 0.3 (3):
TEK, MYOC, ADAMTSL1

Score below 0.1, mostly text-mined (19):
- CYP2B6 (cytochrome P450 family 2 subfamily B member 6)
- GLC3B (glaucoma 3, primary infantile, B)
- GLC3C (glaucoma 3, primary congenital, C)
- FOXC1 (forkhead box C1)
- ANGPT1 (angiopoietin 1)
- TYR (tyrosinase)
- ADRB2 (adrenoceptor beta 2)
- ARSD (arylsulfatase D)
- COL1A1 (collagen type I alpha 1 chain)
- HTC2 (hypertrichosis 2 (generalized, congenital))
- LOXL1 (lysyl oxidase like 1)
- PGC (progastricsin)
- PLXNA2 (plexin A2)
- STATH (statherin)
- SLC4A4 (solute carrier family 4 member 4)
- MFN2 (mitofusin 2)
- KIF1B (kinesin family member 1B)
- SH3PXD2B (SH3 and PX domains 2B)
- LOC110599580
